GO term: positive regulation of type 2 mitophagy
Species: Homo sapiens
Database: Gene Ontology annotations
Description: Any process that activates or increases the frequency, rate or extent of type 2 mitophagy.
Identifier: GO:1905091
Synonyms: positive regulation of Park2-mediated stimulation of mitophagy in response to mitochondrial depolarization; positive regulation of parkin-mediated stimulation of mitophagy in response to mitochondrial depolarization; positive regulation of PRKN-mediated stimulation of mitophagy in response to mitochondrial depolarization
Parent terms: is a positive regulation of mitophagy; is a regulation of type 2 mitophagy
Regulates: positively regulates type 2 mitophagy
Aspect: biological process
Evidence codes: IDA direct assay; IEA electronic annotation; IMP mutant phenotype

Genes annotated directly (10):
- ATP5IF1 (ATP synthase inhibitory factor subunit 1): involved in, IMP PMID:24005319
- CDC37 (cell division cycle 37, HSP90 cochaperone): involved in, IEA
- HDAC6 (histone deacetylase 6): involved in, IEA
- HK2 (hexokinase 2): involved in, IMP (has input PRKN) PMID:23962723
- HUWE1 (HECT, UBA and WWE domain containing E3 ubiquitin protein ligase 1): involved in, IDA PMID:30217973
- MUL1 (mitochondrial E3 ubiquitin protein ligase 1): involved in, IEA
- PINK1 (PTEN induced kinase 1): involved in, IMP PMID:20871098
- PRKN (parkin RBR E3 ubiquitin protein ligase): involved in, IDA PMID:20457763; IMP PMID:20871098; IMP PMID:23212910
- TOMM7 (translocase of outer mitochondrial membrane 7): involved in, IMP PMID:24270810
- VDAC1 (voltage dependent anion channel 1): involved in, IMP PMID:32047033
